Gene set: Complex regional pain syndrome
Species: Homo sapiens
Database: Enrichr library Jensen DISEASES
Set type: genes associated with a disease
Resource: http://diseases.jensenlab.org/

Genes (11):
- ANKLE2 (ankyrin repeat and LEM domain containing 2)
- CALCA (calcitonin related polypeptide alpha)
- CHSY1 (chondroitin sulfate synthase 1)
- GPC3 (glypican 3)
- HSA-MIR-548D-5P
- KLHDC2 (kelch domain containing 2)
- LIN9 (lin-9 DREAM MuvB core complex component)
- NPS (neuropeptide S)
- PPP3R2 (protein phosphatase 3 regulatory subunit B, beta)
- TAC1 (tachykinin precursor 1)
- TACR1 (tachykinin receptor 1)
